Compound: PD230805
Species: Homo sapiens
Database: Probes & Drugs

Targets (8):
- ALDH1A1 (aldehyde dehydrogenase 1 family member A1): biochemical pActivity 4.45
- FBXO3 (F-box protein 3): biochemical pActivity 4.9
- FFP: biochemical pActivity 4.05
- KDM4E (lysine demethylase 4E): biochemical pActivity 4.5
- KMT2A (lysine methyltransferase 2A): biochemical pActivity 4.85
- MAPT (microtubule associated protein tau): biochemical pActivity 4.65
- MEN1 (menin 1): biochemical pActivity 4.85
- THRB (thyroid hormone receptor beta): biochemical pActivity 4.35
